# PMC3049118__F3

Organism: Homo sapiens
Source: Harmonizome dataset PFOCR Pathway Figure Associations 2023
Set type: pathway

Endocrine system development and function genes increase in the spleen of CVB3 infected males at 12 h pi (Pathway Figure Optical Character Recognition, )

Genes (20):
AR DNAJB4 PLS3 WNT2 BIRC5 SPARCL1 XRCC6 STK11 TARS1 TCF7L2 MARS1 KLF12 FKBP4 SEC14L2 HTRA2 MSR1 DNAJA4 HSP90AA1 CHEK1 DNAJB1

Study: PMC3049118
Link: https://pfocr.wikipathways.org/figures/PMC3049118__F3.html
